endosome to lysosome transport
Macaca mulatta, Gene Ontology annotations

The directed movement of substances from endosomes to lysosomes.

Identifier: GO:0008333
Parent terms: is a lysosomal transport; is a vesicle-mediated transport
Child terms with annotated genes: endosome to lysosome transport via multivesicular body sorting pathway (7); endosome to lysosome transport of low-density lipoprotein particle (1); neurotransmitter receptor transport, postsynaptic endosome to lysosome (1)
Aspect: biological process
Evidence codes: IBA biological aspect of ancestor; IEA electronic annotation

Genes annotated directly (5):
- FHIP1B (FHF complex subunit HOOK interacting protein 1B): involved in, IEA; IBA
- PLEKHF1 (pleckstrin homology and FYVE domain containing 1): involved in, IBA
- PLEKHF2 (pleckstrin homology and FYVE domain containing 2): involved in, IBA
- RAB7A (RAB7A, member RAS oncogene family): involved in, IEA; IBA
- RAB7B (RAB7B, member RAS oncogene family): involved in, IBA

Genes annotated directly: involved in, IEA (19):
- AKTIP (AKT interacting protein)
- BECN2 (beclin 2)
- BIN1 (bridging integrator 1)
- DTX3L (deltex E3 ubiquitin ligase 3L)
- EPG5 (ectopic P-granules 5 autophagy tethering factor)
- GPRASP1 (G protein-coupled receptor associated sorting protein 1)
- HOOK1 (hook microtubule tethering protein 1)
- HOOK2 (hook microtubule tethering protein 2)
- HOOK3 (hook microtubule tethering protein 3)
- KIF13A (kinesin family member 13A)
- MTM1 (myotubularin 1)
- SCYL2 (SCY1 like pseudokinase 2)
- SORT1 (sortilin 1)
- TGFBRAP1 (transforming growth factor beta receptor associated protein 1)
- VIPAS39 (VPS33B interacting protein, apical-basolateral polarity regulator, spe-39 homolog)
- VPS16 (VPS16 core subunit of CORVET and HOPS complexes)
- VPS33A (VPS33A core subunit of CORVET and HOPS complexes)
- VPS39 (VPS39 subunit of HOPS complex)
- VPS41 (VPS41 subunit of HOPS complex)

Genes annotated directly: involved in, IBA; IEA (6):
TRAK1, DENND3, SNX16, VPS18, MGRN1, VAMP7

Further genes annotated to more specific terms (9):
UBXN6, TPCN2, SNX32, VCP, VPS4B, MVB12A, RUFY4, AP3D1, LYST
